Compound: PD140117
Species: Homo sapiens
Database: Probes & Drugs

Targets (4):
- ALDH1A1 (aldehyde dehydrogenase 1 family member A1): biochemical pActivity 7.05
- MAPT (microtubule associated protein tau): biochemical pActivity 4.7
- RORC (RAR related orphan receptor C): biochemical pActivity 4.62
- SRTA: covalent
